Organism: Homo sapiens
Source: Harmonizome dataset GO Biological Process Annotations
Set type: biological process
Association: gene-biological process associations from curated gene annotations
Measurement: association by literature curation

Genes (9):
- ALDH1A2 (aldehyde dehydrogenase 1 family member A2)
- ASS1 (argininosuccinate synthase 1)
- CPS1 (carbamoyl-phosphate synthase 1)
- CTNNB1 (catenin beta 1)
- DAB1 (DAB adaptor protein 1)
- FOXF1 (forkhead box F1)
- OTC (ornithine transcarbamylase)
- SMO (smoothened, frizzled class receptor)
- WNT5A (Wnt family member 5A)

Set: midgut development
The process whose specific outcome is the progression of the midgut over time, from its formation to the mature structure. The midgut is the middle part of the alimentary canal from the stomach, or entrance of the bile duct, to, or including, the large intestine. (Gene Ontology, GO_0007494)
Link: http://amigo.geneontology.org/amigo/term/GO:0007494
